Phenotype: EW2 neuron
Species: Drosophila melanogaster
Database: FlyBase phenotype annotations (phenotypic class, or the anatomical structure affected)
Description: Serotonergic interneuron of embryonic/larval abdominal segments A1-A7. Its contralateral branch forms a complex pattern at the ventral border of the contralateral neuropil that extends along the lateral margins. Its ipsilateral branch seems to fasciculate with the respective neurite of the serotonergic abdominal medial neuron and follows a similar pathway, though extending a contralateral neurite about mid-level in the dorso-ventral and anterior-posterior axis. This neurite extends a short way anterior along a midline tract. It is born from the second-born ganglion mother cell of the 7-3 lineage (GMC 7-3b).
Identifier: FBbt:00001584
Synonyms: larval serotonergic abdominal lateral neuron
Parent terms: is a larval EW neuron; is a larval serotonergic abdominal neuron

Genes whose perturbation gives this phenotype (2):
- Delta (delta): Delta<7> (ectopic, embryonic stage) PMID:35381219
- numb (numb): numb<1> PMID:12874131
